# gga-miR-6631-5p

Organism: Gallus gallus
Source: miRDB v6.0
Method: targets predicted by MirTarget, scored from 50 to 100; a score above 80 is most likely real

Predicted targets, score 80 to 90 (141):
- A1CF (APOBEC1 complementation factor)
- AASS (aminoadipate-semialdehyde synthase)
- ABI2 (abl interactor 2)
- ABRA (actin binding Rho activating protein)
- ADAP1 (ArfGAP with dual PH domains 1)
- ADGRL4 (adhesion G protein-coupled receptor L4)
- ADH1C (alcohol dehydrogenase 1C (class I), gamma polypeptide)
- AGAP1 (ArfGAP with GTPase domain, ankyrin repeat and PH domain 1)
- AMPD3 (adenosine monophosphate deaminase 3)
- ANAPC10 (anaphase promoting complex subunit 10)
- APPL1 (adaptor protein, phosphotyrosine interacting with PH domain and leucine zipper 1)
- ARL3 (ADP ribosylation factor like GTPase 3)
- ATP8B3 (ATPase phospholipid transporting 8B3)
- BCAT1 (branched chain amino acid transaminase 1)
- BCLAF1 (BCL2 associated transcription factor 1)
- BHLHE23 (basic helix-loop-helix family member e23)
- BRD9 (bromodomain containing 9)
- CBLB (Cbl proto-oncogene B)
- CBP3B4A (corneous beta protein family 3 subfamily B member 4A)
- CD109 (CD109 molecule)
- CDC34 (cell division cycle 34, ubiqiutin conjugating enzyme)
- CKAP4 (cytoskeleton associated protein 4)
- CLEC3A (C-type lectin domain family 3 member A)
- CNKSR2 (connector enhancer of kinase suppressor of Ras 2)
- CNOT6 (CCR4-NOT transcription complex subunit 6)
- CNTN5 (contactin 5)
- CPEB4 (cytoplasmic polyadenylation element binding protein 4)
- CPT1A (carnitine palmitoyltransferase 1A)
- CPZ (carboxypeptidase Z)
- CRKL (CRK like proto-oncogene, adaptor protein)
- DAB2 (DAB adaptor protein 2)
- DHX29 (DExH-box helicase 29)
- DMD (dystrophin)
- DNM3 (dynamin 3)
- DSG4 (desmoglein 4)
- DYNC1I1 (dynein cytoplasmic 1 intermediate chain 1)
- EDAR (ectodysplasin A receptor)
- FAM20B (FAM20B, glycosaminoglycan xylosylkinase)
- FAR1 (fatty acyl-CoA reductase 1)
- FBRSL1 (fibrosin like 1)
- FEM1A (fem-1 homolog A)
- FER (fer (fps/fes related) tyrosine kinase)
- FHOD3 (formin homology 2 domain containing 3)
- FRY (FRY microtubule binding protein)
- GABRA4 (gamma-aminobutyric acid type A receptor alpha4 subunit)
- GATC (glutamyl-tRNA amidotransferase subunit C)
- HDAC4 (histone deacetylase 4)
- HESX1 (HESX homeobox 1)
- HOOK3 (hook microtubule tethering protein 3)
- HSF3 (heat shock factor protein 3)
- IL33R (interleukin 33 receptor)
- INO80D (INO80 complex subunit D)
- INSYN2B (inhibitory synaptic factor family member 2B)
- KCNK13 (potassium two pore domain channel subfamily K member 13)
- KCNT2 (potassium sodium-activated channel subfamily T member 2)
- KIAA0232 (KIAA0232)
- KIAA1958 (KIAA1958)
- KLF6 (Kruppel like factor 6)
- KLF7 (Kruppel like factor 7)
- KPNA3 (karyopherin subunit alpha 3)
- KRT222 (keratin 222)
- LARP1 (La ribonucleoprotein domain family member 1)
- LDHD (lactate dehydrogenase D)
- LMBRD1 (LMBR1 domain containing 1)
- LMX1A (LIM homeobox transcription factor 1, alpha)
- LOC101747995 (lymphocyte antigen 6E-like)
- LOC426385 (serine/threonine kinase 35-like)
- LOC768589 (baculoviral IAP repeat-containing protein 5.1-like)
- LYRM1 (LYR motif containing 1)
- MAN2A1 (mannosidase alpha class 2A member 1)
- MLLT3 (MLLT3, super elongation complex subunit)
- MN1 (MN1 proto-oncogene, transcriptional regulator)
- MYCT1 (myc target 1)
- NCLN (nicalin)
- NETO2 (neuropilin and tolloid like 2)
- NR2C2 (nuclear receptor subfamily 2 group C member 2)
- NR5A2 (nuclear receptor subfamily 5 group A member 2)
- NRF1 (nuclear respiratory factor 1)
- NTRK2 (neurotrophic receptor tyrosine kinase 2)
- NUFIP1 (NUFIP1, FMR1 interacting protein 1)
- P4HA1 (prolyl 4-hydroxylase subunit alpha 1)
- PANK2 (pantothenate kinase 2)
- PAPSS1 (3'-phosphoadenosine 5'-phosphosulfate synthase 1)
- PDLIM1 (PDZ and LIM domain 1)
- PICK1 (protein interacting with PRKCA 1)
- PIP5K1C (phosphatidylinositol-4-phosphate 5-kinase, type I, gamma)
- POC1B (POC1 centriolar protein B)
- POU2F1 (POU class 2 homeobox 1)
- PSEN1 (presenilin 1)
- PTPN12 (protein tyrosine phosphatase, non-receptor type 12)
- RACGAP1 (Rac GTPase activating protein 1)
- RBM23 (RNA binding motif protein 23)
- RBM45 (RNA binding motif protein 45)
- RFX6 (regulatory factor X6)
- RNF11 (ring finger protein 11)
- RNPC3 (RNA binding region (RNP1, RRM) containing 3)
- RSL24D1 (ribosomal L24 domain containing 1)
- RWDD4 (RWD domain containing 4)
- RYK (receptor-like tyrosine kinase)
- SERINC5 (serine incorporator 5)
- SETX (senataxin)
- SHISA9 (shisa family member 9)
- SLC1A2 (solute carrier family 1 member 2)
- SLC22A15 (solute carrier family 22 member 15)
- SLC39A8 (solute carrier family 39 member 8)
- SLC41A2 (solute carrier family 41 member 2)
- SLC51AL (organic solute transporter subunit alpha-like)
- SMCO4 (single-pass membrane protein with coiled-coil domains 4)
- SPIA9 (serpin family A member 1)
- SRSF2 (serine and arginine rich splicing factor 2)
- STRADB (STE20-related kinase adaptor beta)
- SYNCRIP (synaptotagmin binding cytoplasmic RNA interacting protein)
- SYNE3 (spectrin repeat containing nuclear envelope family member)
- TAF8 (TATA-box binding protein associated factor 8)
- TBCEL (tubulin folding cofactor E like)
- TCEB1 (transcription elongation factor B subunit 1)
- TET2 (tet methylcytosine dioxygenase 2)
- THAP1 (THAP domain containing 1)
- THL (tyrosine hydroxylase)
- TIMP4 (TIMP metallopeptidase inhibitor 4)
- TMEM200A (transmembrane protein 200A)
- TNFRSF9 (TNF receptor superfamily member 9)
- TPD52L1 (tumor protein D52-like 1)
- TRAPPC9 (trafficking protein particle complex 9)
- TRPC4AP (transient receptor potential cation channel subfamily C member 4 associated protein)
- TSG101 (tumor susceptibility gene 101)
- TSPAN17 (tetraspanin 17)
- TSSC4 (tumor suppressing subtransferable candidate 4)
- TTBK2 (tau tubulin kinase 2)
- TTC39B (tetratricopeptide repeat domain 39B)
- UBLCP1 (ubiquitin like domain containing CTD phosphatase 1)
- UBN2 (ubinuclein 2)
- UNC5D (unc-5 netrin receptor D)
- USP2 (ubiquitin specific peptidase 2)
- USP41 (ubiquitin specific peptidase 41)
- VAMP1 (vesicle-associated membrane protein 1 (synaptobrevin 1))
- WBP1L (WW domain binding protein 1-like)
- WDR1 (WD repeat domain 1)
- YAE1D1 (Yae1 domain containing 1)
- ZDHHC21 (zinc finger DHHC-type containing 21)
- ZNF608 (zinc finger protein 608)

Predicted targets, score 90 to 100 (67):
- GSG1 (germ cell associated 1)
- LOC422276 (sodium/hydrogen exchanger 2-like)
- LSM11 (LSM11, U7 small nuclear RNA associated)
- RLN3 (relaxin 3)
- LCOR (ligand dependent nuclear receptor corepressor)
- CHIC1 (cysteine rich hydrophobic domain 1)
- SLC8A3 (solute carrier family 8 member A3)
- METTL11B (methyltransferase like 11B)
- TNFRSF1B (TNF receptor superfamily member 1B)
- GPR180 (G protein-coupled receptor 180)
- SETBP1 (SET binding protein 1)
- PEAK1 (pseudopodium enriched atypical kinase 1)
- LRRC8A (leucine rich repeat containing 8 VRAC subunit A)
- SET (SET nuclear proto-oncogene)
- REEP2 (receptor accessory protein 2)
- GDF10 (growth differentiation factor 10)
- GLIPR2 (GLI pathogenesis related 2)
- RORB (RAR related orphan receptor B)
- TANC2 (tetratricopeptide repeat, ankyrin repeat and coiled-coil containing 2)
- LYSMD4 (LysM domain containing 4)
- RAB10L (Ras-related protein Rab-10-like)
- FAM83D (family with sequence similarity 83, member D)
- CREB3L2 (cAMP responsive element binding protein 3 like 2)
- HOXA7 (homeobox A7)
- COL26A1 (collagen type XXVI alpha 1 chain)
- DUSP6 (dual specificity phosphatase 6)
- ZBTB10 (zinc finger and BTB domain containing 10)
- UBE2V2 (ubiquitin conjugating enzyme E2 V2)
- CIB2 (calcium and integrin binding family member 2)
- PTBP3 (polypyrimidine tract binding protein 3)
- FBXO30 (F-box protein 30)
- KCNJ6 (potassium inwardly rectifying channel subfamily J member 6)
- USE1 (unconventional SNARE in the ER 1)
- ZFYVE28A (zinc finger FYVE-type containing 28A)
- FAM126B (family with sequence similarity 126 member B)
- RFX7 (regulatory factor X7)
- ELFN2 (extracellular leucine rich repeat and fibronectin type III domain containing 2)
- BPIFB2 (BPI fold containing family B member 2)
- THSD4 (thrombospondin type 1 domain containing 4)
- SLC25A22 (solute carrier family 25 member 22)
- ABCA5 (ATP binding cassette subfamily A member 5)
- SLITRK5 (SLIT and NTRK like family member 5)
- PPP1R19L (protein phosphatase 1 regulatory subunit 9 like)
- RHOBTB3 (Rho related BTB domain containing 3)
- RIT2 (Ras like without CAAX 2)
- GGNBP2 (gametogenetin binding protein 2)
- SLC4A4 (solute carrier family 4 member 4)
- ZFX (zinc finger protein X)
- ATF2 (activating transcription factor 2)
- NEXN (nexilin F-actin binding protein)
- PLXDC2 (plexin domain containing 2)
- GNA14 (G protein subunit alpha 14)
- WWP1 (WW domain containing E3 ubiquitin protein ligase 1)
- QRICH1 (glutamine rich 1)
- PRKG1 (protein kinase, cGMP-dependent, type I)
- AFDN (afadin, adherens junction formation factor)
- KIF1B (kinesin family member 1B)
- CCNY (cyclin Y)
- BPGM (bisphosphoglycerate mutase)
- KPNA1 (karyopherin subunit alpha 1)
- MARCHF4 (membrane associated ring-CH-type finger 4)
- LNX1 (ligand of numb-protein X 1)
- KCNH5 (potassium voltage-gated channel subfamily H member 5)
- ZIC1 (Zic family member 1)
- MGAT4C (MGAT4 family member C)
- QSER1 (glutamine and serine rich 1)
- GUCY1A2 (guanylate cyclase 1 soluble subunit alpha 2)

Transcript models since retired from RefSeq, score 80 or more (158):
NM_205499, XM_003640904, XM_004934392, XM_004935188, XM_004935199, XM_004935200, XM_004935456, XM_004935457, XM_004935581, XM_004936027, XM_004936666, XM_004937046, XM_004937316, XM_004941881, XM_004942276, XM_004942662, XM_004943311, XM_004943723, XM_004947639, XM_004947640, XM_004947641, XM_004949174, XM_004949410, XM_004949695, XM_015272648,
XM_015274682, XM_015275300, XM_015275345, XM_015275416, XM_015275671, XM_015275682, XM_015276129, XM_015276130, XM_015276131, XM_015276132, XM_015276134, XM_015276224, XM_015276405, XM_015276406, XM_015276407, XM_015276408, XM_015276409, XM_015277249, XM_015277863, XM_015278117, XM_015278173, XM_015278174, XM_015278175, XM_015278176, XM_015278177,
XM_015278178, XM_015278179, XM_015278708, XM_015278735, XM_015278736, XM_015278738, XM_015278739, XM_015278740, XM_015278742, XM_015278959, XM_015279569, XM_015279754, XM_015279789, XM_015279875, XM_015279889, XM_015280091, XM_015280105, XM_015280251, XM_015280252, XM_015280557, XM_015280558, XM_015280559, XM_015280560, XM_015280562, XM_015280698,
XM_015281080, XM_015281255, XM_015282353, XM_015282354, XM_015282357, XM_015282378, XM_015282429, XM_015282610, XM_015282814, XM_015282815, XM_015283860, XM_015283883, XM_015283966, XM_015284244, XM_015284293, XM_015284294, XM_015284303, XM_015284736, XM_015284737, XM_015285528, XM_015285529, XM_015285530, XM_015286017, XM_015286035, XM_015286152,
XM_015286360, XM_015286512, XM_015286513, XM_015286594, XM_015286599, XM_015286795, XM_015287282, XM_015287902, XM_015288333, XM_015288338, XM_015288343, XM_015288740, XM_015289087, XM_015289088, XM_015289089, XM_015289090, XM_015289091, XM_015289096, XM_015289410, XM_015289465, XM_015289467, XM_015289468, XM_015290241, XM_015290281, XM_015291515,
XM_015291623, XM_015292274, XM_015292963, XM_015292964, XM_015293507, XM_015294806, XM_015294807, XM_015294809, XM_015294810, XM_015295993, XM_015296110, XM_015296111, XM_015296113, XM_015296114, XM_015297496, XM_015298194, XM_015298200, XM_015299379, XM_015299381, XM_015300547, XM_015301090, XM_415453, XM_417506, XM_417690, XM_419098,
XM_421333, XM_421732, XM_423146, XM_424842, XM_425084, XM_425420, XM_425553, XM_429858
